regulation of glycolytic process
Candida tropicalis MYA-3404, Gene Ontology annotations

Any process that modulates the frequency, rate or extent of glycolysis.

Identifier: GO:0006110
Synonyms: regulation of glycolysis involved in cellular glucose homeostasis
Parent terms: is a regulation of purine nucleotide catabolic process; is a regulation of generation of precursor metabolites and energy; is a regulation of carbohydrate catabolic process; is a regulation of ATP metabolic process
Regulates: regulates glycolytic process
Child terms with annotated genes: positive regulation of glycolytic process (2)
Aspect: biological process
Evidence codes: IEA electronic annotation

Genes annotated directly (1):
- GCR3 (Gcr3p): acts upstream of or within, IEA

Further genes annotated to more specific terms (2):
- GAL4 (galactose-responsive transcription factor)
- TYE7 (regulatory transcription factor TYE7)
